Organism: Mus musculus
Source: Mouse Genome Informatics, Mammalian Phenotype annotations of single-gene genotypes

Genes whose perturbation gives this phenotype (7):
- Chd2 (chromodomain helicase DNA binding protein 2): Chd2<Gt(RRBO46)Byg>/Chd2<+> PMID:16810678
- Dpp4 (dipeptidylpeptidase 4): Dpp4<em1Rba>/Dpp4<em1Rba> PMID:27892925; Dpp4<em1Rba>/Dpp4<+> PMID:27892925
- Asah1 (N-acylsphingosine amidohydrolase 1): Asah1<tm1Medin>/Asah1<tm1Medin> PMID:23681708
- Prdx6 (peroxiredoxin 6): Prdx6<tm1Pgn>/Prdx6<tm1Pgn> PMID:12732627
- Nos3 (nitric oxide synthase 3, endothelial cell): Nos3<tm1Unc>/Nos3<tm1Unc> PMID:12176963
- Ahr (aryl-hydrocarbon receptor): Ahr<tm1Bra>/Ahr<tm1Bra> PMID:15123765
- Upk1a (uroplakin 1A): Upk1a<em2Mgef>/Upk1a<em2Mgef> PMID:36042152

Phenotype: pulmonary alveolar edema
an effusion of serous fluid into the pulmonary alveoli; usually caused by the movement of blood components through the pulmonary capillary walls as a result of a change in osmotic pressure, an increased permeability of the walls, or related factors
Identifier: MP:0010894
Synonyms: pulmonary alveolar oedema
Parent terms: is a abnormal pulmonary alveolus morphology; is a pulmonary edema
